Oxidative damage response
Homo sapiens, Harmonizome dataset WikiPathways Pathways 2024

Link: https://www.wikipathways.org/pathways/WP3941.html
Set type: pathway
Association: protein-pathway associations from curated pathways
Measurement: association by literature curation

Genes (40):
- APAF1 (apoptotic peptidase activating factor 1)
- BAD (BCL2 associated agonist of cell death)
- BAG4 (BAG cochaperone 4)
- BAK1 (BCL2 antagonist/killer 1)
- BCL2 (BCL2 apoptosis regulator)
- C1QA (complement C1q A chain)
- C1QB (complement C1q B chain)
- C1QC (complement C1q C chain)
- C1R (complement C1r)
- C1S (complement C1s)
- C2 (complement C2)
- C3AR1 (complement C3a receptor 1)
- C4B (complement C4B (Chido/Rodgers blood group))
- C5 (complement C5)
- C5AR1 (complement C5a receptor 1)
- CASP3 (caspase 3)
- CASP9 (caspase 9)
- CDC42 (cell division cycle 42)
- CDKN1A (cyclin dependent kinase inhibitor 1A)
- CDKN1B (cyclin dependent kinase inhibitor 1B)
- CDKN1C (cyclin dependent kinase inhibitor 1C)
- CR2 (complement C3d receptor 2)
- CYCS (cytochrome c, somatic)
- GADD45A (growth arrest and DNA damage inducible alpha)
- MAP2K4 (mitogen-activated protein kinase kinase 4)
- MAP3K1 (mitogen-activated protein kinase kinase kinase 1)
- MAP3K9 (mitogen-activated protein kinase kinase kinase 9)
- MAPK10 (mitogen-activated protein kinase 10)
- MAPK13 (mitogen-activated protein kinase 13)
- NFKB1 (nuclear factor kappa B subunit 1)
- NFKBIE (NFKB inhibitor epsilon)
- PCNA (proliferating cell nuclear antigen)
- TDP2 (tyrosyl-DNA phosphodiesterase 2)
- TNF (tumor necrosis factor)
- TNFRSF1B (TNF receptor superfamily member 1B)
- TNK2 (tyrosine kinase non receptor 2)
- TRAF1 (TNF receptor associated factor 1)
- TRAF2 (TNF receptor associated factor 2)
- TRAF3 (TNF receptor associated factor 3)
- TRAF6 (TNF receptor associated factor 6)
